Organism: Mus musculus
Source: MSigDB 2026.2.Mm, Mammalian Phenotype Ontology

Members (55):
- Grin1 (glutamate receptor, ionotropic, NMDA1 (zeta 1))
- Rnf180 (ring finger protein 180)
- Septin14 (septin 14)
- Camkmt (calmodulin-lysine N-methyltransferase)
- Atp6v1b2 (ATPase, H+ transporting, lysosomal V1 subunit B2)
- Drd1 (dopamine receptor D1)
- Kalrn (kalirin, RhoGEF kinase)
- Cd47 (CD47 antigen (Rh-related antigen, integrin-associated signal transducer))
- Apbb1 (amyloid beta precursor protein binding family B member 1)
- Tnc (tenascin C)
- Il33 (interleukin 33)
- Tacr3 (tachykinin receptor 3)
- Nps (neuropeptide S)
- Disc1 (disrupted in schizophrenia 1)
- Vrk3 (vaccinia related kinase 3)
- Doc2a (double C2, alpha)
- Phf8 (PHD finger protein 8)
- Arsg (arylsulfatase G)
- Wfs1 (wolframin ER transmembrane glycoprotein)
- St8sia2 (ST8 alpha-N-acetyl-neuraminide alpha-2,8-sialyltransferase 2)
- Mapk3 (mitogen-activated protein kinase 3)
- Gnai1 (G protein subunit alpha i1)
- Sp4 (trans-acting transcription factor 4)
- Arx (aristaless related homeobox)
- Gabbr2 (gamma-aminobutyric acid type B receptor subunit 2)
- Mchr1 (melanin-concentrating hormone receptor 1)
- Gabbr1 (gamma-aminobutyric acid type B receptor subunit 1)
- Plppr5 (phospholipid phosphatase related 5)
- Esr1 (estrogen receptor 1 (alpha))
- Il6 (interleukin 6)
- Thop1 (thimet oligopeptidase 1)
- Chrnb2 (cholinergic receptor nicotinic beta 2 subunit)
- Adra1b (adrenergic receptor, alpha 1b)
- Atp1a3 (ATPase, Na+/K+ transporting, alpha 3 polypeptide)
- Ubr1 (ubiquitin protein ligase E3 component n-recognin 1)
- Lypd1 (Ly6/Plaur domain containing 1)
- Otc (ornithine transcarbamylase)
- Hdc (histidine decarboxylase)
- Slc2a1 (solute carrier family 2 (facilitated glucose transporter), member 1)
- Gm2a (GM2 ganglioside activator protein)
- Slc9a5 (solute carrier family 9 (sodium/hydrogen exchanger), member 5)
- Nr4a2 (nuclear receptor subfamily 4, group A, member 2)
- Bace1 (beta-site APP cleaving enzyme 1)
- App (amyloid beta precursor protein)
- Oprl1 (opioid receptor-like 1)
- Ptma (prothymosin alpha)
- Arsa (arylsulfatase A)
- Fyn (Fyn proto-oncogene, Src family tyrosine kinase)
- Fmr1 (fragile X messenger ribonucleoprotein 1)
- Ryr3 (ryanodine receptor 3)
- Man2b1 (mannosidase 2, alpha B1)
- Htr2c (5-hydroxytryptamine (serotonin) receptor 2C)
- Bex3 (brain expressed X-linked 3)
- Gabra1 (gamma-aminobutyric acid type A receptor subunit alpha 1)
- Epm2a (epilepsy, progressive myoclonic epilepsy, type 2 gene alpha)

Gene set: MP_ABNORMAL_PASSIVE_AVOIDANCE_BEHAVIOR
anomaly in the ability of an animal to enter an hostile environment where it receives a unpleasant or punishing stimuli applied previously with prolonged latency
Exact source: MP:0002799
